# GSC2 (goosecoid homeobox 2)

Organism: Homo sapiens
Source: ChEA3 tissue library, endocrine glands
Content: genes co-expressed with the factor in samples of this tissue

Co-expressed genes (300):
RP11-542E6.3, FGF3, RP11-45H22.1, RPL7P54, ISCA1P6, CEP57L1P1, MTATP6P17, IGLVIV-59, RP11-13A1.2, RPL31P40, NPM1P45, TRAPPC2P2, ATP5MGP6, RP11-124G5.1, SMIM23, CDC14C, HMGB1P42, RP11-699A7.1, RP11-603B13.1, REXO1L3P, MTCL1P1, OR5M12P, SLC25A15P2, MTHFD2P3, RP1-203C2.4,
ANKRD36P1, RP11-361A23.2, AP006288.1, RP11-12D5.4, ABC9-43961700F1.1, CTB-147N14.7, FXYD6P3, OPN1MW2, OR6C64P, RP11-143E21.1, RP11-432M8.15, RP11-646E18.3, TPRX1P1, RP11-419N10.6, HOMER2P2, ARL2BPP6, RP4-639J15.2, RP11-438O11.1, OR5M9, FAM197Y1P, RP11-304C16.2, RP3-393B19.1, MTND1P31, RP11-493E3.2, IQCF6,
DUTP5, IGLVIV-66-1, ZNF285CP, RABEPKP1, RP11-21I4.3, KRT16P5, H2BW1, ABHD17AP8, RP11-60E8.3, RP11-227H4.1, AC104698.2, RP11-32B5.5, RP11-113D6.9, VN1R68P, OR4D2, RP3-450M14.1, MTCO1P49, FAM166AP9, BRD9P1, ZDHHC20P3, XXBAC-BPG637J10.3, OR4A3P, AK6P1, OR51A6P, RP11-274E7.1,
RP11-169E6.3, OR4C2P, SIGLEC21P, RP11-51I5.1, RARRES2P9, OR6C71P, OR4C3, OR4C48P, TAAR5, TSPY11P, RP11-101E19.7, RP11-134G8.2, OR6C70, OFD1P3Y, AC006326.3, AC110754.3, CTC-461H2.2, LARP7P1, ZNF114P1, RPS15AP7, RP11-167P22.5, RP5-1106H14.1, OR4K17, TEKTL1, CHCHD2P1,
LYZL4, RP11-245G13.1, HSPD1P18, CALCP, RPS17P17, RP11-101P17.14, MTND4P20, RP4-775D17.1, OPN1LW, RP11-684B2.5, RPS15AP32, RP11-164O23.5, RP11-365O16.1, OR5K4, KRTAP13-3, HLFP1, RP3-481F12.1, RP11-321L2.3, AC068831.12, SLC16A14P1, RP11-241I20.4, OR5D15P, NXT1P1, CTC-394G3.1, RP11-267M23.7,
AC004920.2, NDUFB4P4, RP11-576N17.6, RP11-688D15.2, RP11-175E9.2, SNX3P1X, OR7E5P, TPMTP4, CTD-2545G14.2, AP003385.2, AC091069.1, RPL12P22, RP11-332G1.1, RP11-1094M14.1, DEFB130A, RP11-1236K1.1, RP11-248E9.1, OR5AL1, HLA-S, AC018880.2, CFTRP1, RP13-483F6.2, RPSAP68, RP13-157F18.2, IGLV3-7,
RP11-736G13.2, RP11-183C12.1, TSPY9, SNURFL, RP11-160C18.5, TEX13A, RP11-585K6.2, CTC-431G16.3, RP11-396C23.3, WI2-2373I1.1, RP11-56P9.8, RP11-275O4.4, RP11-126O22.3, DPH3P2, GLUD1P5, RP11-432M8.11, SURF6P1, CTD-3093M3.1, MTCYBP9, SERPINA7P1, UBA52P9, RP11-107P7.2, RP13-644M16.3, OOSP1P1, IGHV3-32,
COX6CP5, CTC-360J11.6, OR7E93P, RP11-118M12.1, RP11-139F9.1, ELK1P1, KRTAP19-9P, RP11-370P15.1, RP11-432M8.7, RP11-18O11.1, AC005609.2, CTD-2206N4.1, CTD-2309H9.4, DEFB108D, OFD1P18Y, OR5AC2, PAXBP1P1, PGAM1P13, RCC2P2, RP1-300I2.3, RP11-167H9.1, RP11-350G8.4, RP11-402G3.6, RP11-402P6.6, RP11-432M8.14,
RP11-593P24.4, RP11-5C23.4, RP13-34L8.7, RP13-359K18.1, SLC2A13P1, AC151960.1, FTLP18, ABC12-47043100G14.2, ABC8-43014700C16.1, ABHD17AP7, AC005042.1, AC005626.3, AC005794.1, AC006070.12, AC006133.3, AC006160.8, AC006328.1, AC006335.10, AC006335.6, AC006366.3, AC006390.4, AC006445.1, AC006499.9, AC006989.2, AC007115.3,
AC007322.1, AC007322.5, AC007322.7, AC007742.3, AC007967.2, AC007967.4, AC008622.1, AC008641.1, AC008834.2, AC009121.1, LINC03052, AC009491.2, AC009892.2, AC009947.2, AC009963.4, AC009969.1, AC010086.5, AC010141.6, AC010141.8, AC010154.2, AC010492.4, AC010518.2, AC010518.3, AC011380.1, AC012005.2,
AC012306.2, AC012363.1, AC015818.6, AC016734.1, AC017019.1, AC018902.1, AC022210.1, AC026449.1, AC055866.1, AC063956.1, AC063956.2, AC069499.1, AC073130.2, AC078974.2, AC087499.8, AC087651.1, AC087651.2, AC091304.1, AC092601.1, AC092628.3, AC097463.2, AC098784.1, AC103563.6, AC104581.1, AC105009.1,
AC114755.2, AC126407.1, AC127391.3, AC133104.2, AC137675.1, AF196972.10, AF228730.5, AF254982.2, AL049872.1, AL133475.1, AL135842.1, AL138751.1, AL158839.1, AL162426.1, AL353997.11, AL356135.1, AL645922.1, AP000457.2, AP000567.27, AP001506.1, AP001888.1, AP006294.2, BPY2, BPY2B, BPY2C
